# PMC5172609-pone.0168404.s009.xls-Up regulated-Unnamed 8

Organism: Homo sapiens
Source: Enrichr library Rummagene signatures
Set type: gene sets mined from supplementary tables of open-access papers
Resource: https://rummagene.com/

Labelled up (98):
- AANAT (aralkylamine N-acetyltransferase)
- ABCB6 (ATP binding cassette subfamily B member 6 (LAN blood group))
- ADRB1 (adrenoceptor beta 1)
- AFG3L2 (AFG3 like matrix AAA peptidase subunit 2)
- AGL (amylo-alpha-1,6-glucosidase and 4-alpha-glucanotransferase)
- ALDH6A1 (aldehyde dehydrogenase 6 family member A1)
- ANK3 (ankyrin 3)
- ASF1A (anti-silencing function 1A histone chaperone)
- BCL2L2 (BCL2 like 2)
- BICDL1 (BICD family like cargo adaptor 1)
- BLVRA (biliverdin reductase A)
- CALML3 (calmodulin like 3)
- CBR1 (carbonyl reductase 1)
- CCL1 (C-C motif chemokine ligand 1)
- CCL11 (C-C motif chemokine ligand 11)
- CCL13 (C-C motif chemokine ligand 13)
- CCL8 (C-C motif chemokine ligand 8)
- CD160 (CD160 molecule)
- CDK20 (cyclin dependent kinase 20)
- CDT1 (chromatin licensing and DNA replication factor 1)
- CHI3L1 (chitinase 3 like 1)
- CHKA (choline kinase alpha)
- CHML (CHM like Rab escort protein)
- CSTF2 (cleavage stimulation factor subunit 2)
- CYP1B1 (cytochrome P450 family 1 subfamily B member 1)
- DCLRE1A (DNA cross-link repair 1A)
- DHH (desert hedgehog signaling molecule)
- DIAPH2 (diaphanous related formin 2)
- DOP1A (DOP1 leucine zipper like protein A)
- ELANE (elastase, neutrophil expressed)
- ERCC4 (ERCC excision repair 4, endonuclease catalytic subunit)
- ESPL1 (extra spindle pole bodies like 1, separase)
- EXOG (exo/endonuclease G)
- F5 (coagulation factor V)
- FANCC (FA complementation group C)
- FGD1 (FYVE, RhoGEF and PH domain containing 1)
- FGF2 (fibroblast growth factor 2)
- FGF6 (fibroblast growth factor 6)
- GADD45G (growth arrest and DNA damage inducible gamma)
- GAP43 (growth associated protein 43)
- GP5 (glycoprotein V platelet)
- GRK3 (G protein-coupled receptor kinase 3)
- GUCY1A1 (guanylate cyclase 1 soluble subunit alpha 1)
- HHLA1 (HHLA1 neighbor of OC90)
- HIRA (histone cell cycle regulator)
- HLF (HLF transcription factor, PAR bZIP family member)
- HNF1A (HNF1 homeobox A)
- HSPB6 (heat shock protein family B (small) member 6)
- IFNG (interferon gamma)
- IGFBP2 (insulin like growth factor binding protein 2)
- KAT2B (lysine acetyltransferase 2B)
- KIAA0930 (KIAA0930)
- KRT5 (keratin 5)
- LRIT1 (leucine rich repeat, Ig-like and transmembrane domains 1)
- LSAMP (limbic system associated membrane protein)
- METTL13 (methyltransferase 13, eEF1A N-terminus and K55)
- MOG (myelin oligodendrocyte glycoprotein)
- MSH6 (mutS homolog 6)
- MSLN (mesothelin)
- MUC1 (mucin 1, cell surface associated)
- MYO16 (myosin XVI)
- NCKAP1 (NCK associated protein 1)
- NKX3-1 (NK3 homeobox 1)
- NR2C2 (nuclear receptor subfamily 2 group C member 2)
- NTSR2 (neurotensin receptor 2)
- P3H4 (prolyl 3-hydroxylase family member 4 (inactive))
- PAIP2B (poly(A) binding protein interacting protein 2B)
- PBX2 (PBX homeobox 2)
- PCBP3 (poly(rC) binding protein 3)
- PLXNA2 (plexin A2)
- POLA1 (DNA polymerase alpha 1, catalytic subunit)
- PRELP (proline and arginine rich end leucine rich repeat protein)
- PRODH (proline dehydrogenase 1)
- PTH1R (parathyroid hormone 1 receptor)
- RAMP1 (receptor activity modifying protein 1)
- RFX3 (regulatory factor X3)
- RPGR (retinitis pigmentosa GTPase regulator)
- SDC3 (syndecan 3)
- SEC14L5 (SEC14 like lipid binding 5)
- SIRPA (signal regulatory protein alpha)
- SLC1A4 (solute carrier family 1 member 4)
- SLC25A20 (solute carrier family 25 member 20)
- SOX1 (SRY-box transcription factor 1)
- SP1 (Sp1 transcription factor)
- ST7 (suppression of tumorigenicity 7)
- TMEM106C (transmembrane protein 106C)
- TNNC1 (troponin C1, slow skeletal and cardiac type)
- TOMM70 (translocase of outer mitochondrial membrane 70)
- TRIM44 (TRIM family member 44)
- TSR2 (TSR2 ribosome maturation factor)
- TULP3 (TUB like protein 3)
- UBE2V2 (ubiquitin conjugating enzyme E2 V2)
- UCHL1 (ubiquitin C-terminal hydrolase L1)
- UCP3 (uncoupling protein 3)
- VSIG4 (V-set and immunoglobulin domain containing 4)
- ZBTB25 (zinc finger and BTB domain containing 25)
- ZKSCAN5 (zinc finger with KRAB and SCAN domains 5)
- ZMYM3 (zinc finger MYM-type containing 3)

Study: PMC5172609
